# glutaminase activity

Organism: Homo sapiens
Source: Gene Ontology annotations
Aspect: molecular function
Evidence codes: EXP inferred from experiment; IBA biological aspect of ancestor; IDA direct assay; IEA electronic annotation; ISS sequence or structural similarity; NAS non-traceable author statement; TAS traceable author statement

Catalysis of the reaction: L-glutamine + H2O = L-glutamate + NH4+.

Genes annotated directly (6):
- ASNS (asparagine synthetase (glutamine-hydrolyzing)): enables, IEA
- CAD (carbamoyl-phosphate synthetase 2, aspartate transcarbamylase, and dihydroorotase): enables, IEA; ISS
- GLS (glutaminase): enables, NAS PMID:10719215; NAS PMID:11015561; IDA PMID:22049910; EXP PMID:22538822; 6 more
- GLS2 (glutaminase 2): enables, TAS PMID:10620514; IEA; ISS; IBA
- NADSYN1 (NAD synthetase 1): enables, IEA
- QRSL1 (glutaminyl-tRNA amidotransferase subunit QRSL1): enables, IEA

Identifier: GO:0004359
Parent terms: is a hydrolase activity, acting on carbon-nitrogen (but not peptide) bonds, in linear amides
